Compound: desipramine
Species: Homo sapiens
Database: DSigDB
Evidence: ChEMBL activity

Targets (4):
- THPO (thrombopoietin): Potency 12589.3 nM
- CYP3A4 (cytochrome P450 family 3 subfamily A member 4): AC50 19952.6 nM; Potency 19952.6 nM
- SLC6A2 (solute carrier family 6 member 2)
- CYP2D6 (cytochrome P450 family 2 subfamily D member 6 (gene/pseudogene)): Potency 3981.1 nM; AC50 3981.07 nM; AC50 25118.9 nM; Potency 25118.9 nM
